Organism: Homo sapiens
Source: ChEA3 tissue library, retina
Content: genes co-expressed with the factor in samples of this tissue

Co-expressed genes (300):
GABPB1, TP53BP1, ZKSCAN2, CCP110, FAN1, PIAS1, GOLGA6L9, RBM25, ZNF594, CTDSPL2, POLI, TCF12, LRRC37B, CHD2, CEP95, RBBP6, UBXN7, RRN3P1, TMOD2, MYEF2, MBTD1, ARK2C, KIAA0408, WSB1, RP11-266L9.6,
DMXL2, MTMR4, ZNF532, AQR, PAFAH1B1, CECR2, SH2D7, UBE2Q2P2, ZNF397, AGO4, PRPF39, YTHDC1, YPEL1, CDH20, USPL1, DNAAF9, PARP6, ZFP1, LYSMD4, RP11-835E18.4, MMD, DCTN5, MAPK8, ARGLU1, NOL4,
C2CD5, PAK5, EML1, VEZF1, LUC7L3, U2SURP, MSI2, CTCF, PRP4K, CDK5R1, CCNT2, SCML2P2, DMTF1, SEMA6D, KMT5B, CNTNAP4, NCBP3, KIDINS220, ZNF154, CELF1, NSD3, PPP4R3A, DACH1, ZIC3, PAXBP1,
BTAF1, IREB2, WDR48, SEZ6L, RSRC2, OGA, THOC1, ZNF776, ZC3H14, ACYP1, RBM8A, TMEM121B, ANP32A, RBBP4, NR2C2, PNISR, CLK1, GSK3B, MATR3, ZNF711, SLTM, SF3B1, HNRNPDL, RHBDL3, LUC7L,
ZNF417, SOS2, CNOT6, ZNF286A, RBM6, CEP290, PCDH19, TSTD2, HMGN1, ZNF781, RNF38, SMAD4, KPNA1, ADAMTS18, FNBP4, DDX17, ZNF609, ANKRD10, DNM1L, VPS13C, CXXC4, ZNF738, MLLT10, TARS3, CCDC112,
MSL1, ATG2B, TTC3, MACROH2A1, TRIM52, SETD6, BCLAF1, GTF2IP4, VASH2, ZNF528, NOVA2, SRSF11, DHX9, FAM184A, STMN1, RBM39, NREP, ZNF24, SRSF5, GTF2IP1, DDX5, SRSF10, HNRNPH1, INSM1, FAM219B,
UPF3A, ZDHHC17, ZNF84, EPM2AIP1, SETD5, POGZ, RELCH, GSE1, OFD1, RP11-382A20.3, SPIN3, ASXL3, PPM1D, ZNF197, RHOT1, SECISBP2, GOLGA2P7, TRIM9, SPG11, TTLL7, ZNF821, WDR19, ATL1, TCAF1, RP11-437B10.1,
DNMT3B, EPC2, PAK3, ZMAT1, ZIK1, HNRNPA3, ZNF550, ZSWIM5, ZC3H11A, CH17-258A22.4, RNF144A, NEXMIF, C9orf72, RFX7, SMIM17, HNRNPK, PBRM1, SMARCA5, DACH2, ZNF337, PCNX4, KLF12, SNAPC3, KIAA0753, TIA1,
GREB1L, ZC3H13, SENP7, METTL3, PRKAR2B, PRKRA, REV1, BRWD3, LSM11, CASD1, FUBP1, GRIA2, NKAPD1, ZBTB18, BRD7, SKA2, CCDC82, ZNF318, MAGOH2P, TCERG1, NRCAM, SLC4A8, SUZ12P1, KMT2E, ZNF841,
RCOR3, YTHDC2, ZNF251, ABAT, MARK1, KIF5C, USP43, CHRNB4, KLHL23, PRPSAP2, DYNC1LI2, TAOK1, H3-3A, ZSCAN9, DDX46, CEP15, TRMT13, CNTRL, XPR1, PTPRO, CREBZF, RND2, GTF2A1, RP3-403A15.5, NBPF12,
HERC2P9, ZNF491, GPM6A, LTN1, TMEM170A, ZFP62, CBX1, KLHL14, NCAM1, DCAF17, SPAST, OSGEP, TNKS, PDIK1L, RP11-242D8.2, GNG2, ZFP90, GATM, SHF, GPRASP3, ZNF558, TOX3, TCEAL7, NUDT21, KDM3A,
PCGF3, CD24, ZNF770, OLIG2, SETBP1, MIB1, UBE3A, TTC14, SIRT1, TRAPPC13P1, PHF10, GTF2I, TM2D3, SFPQ, FBXO11, GPATCH2L, MARK3, DCAF8, CBFA2T3, ZCCHC18, NKD1, INTS6L, HERC1, USP49, SESTD1

Transcription factor: ZSCAN29 (zinc finger and SCAN domain containing 29)
